Gene list: LINC01863
Species: Homo sapiens
Database: Enrichr library lncHUB lncRNA Co-Expression
Set type: genes whose expression correlates most with the named gene across public RNA-seq samples
Resource: https://amp.pharm.mssm.edu/lnchub/

Genes (100):
- FBP1 (fructose-bisphosphatase 1)
- WWP1 (WW domain containing E3 ubiquitin protein ligase 1)
- FAM174A (family with sequence similarity 174 member A)
- ABCD3 (ATP binding cassette subfamily D member 3)
- XBP1 (X-box binding protein 1)
- MINDY1 (MINDY lysine 48 deubiquitinase 1)
- CCDC196 (coiled-coil domain containing 196)
- SFTPD (surfactant protein D)
- TSPAN13 (tetraspanin 13)
- RABEP1 (rabaptin, RAB GTPase binding effector protein 1)
- MAGI3 (membrane associated guanylate kinase, WW and PDZ domain containing 3)
- REEP5 (receptor accessory protein 5)
- SULT1A1 (sulfotransferase family 1A member 1)
- STC2 (stanniocalcin 2)
- SFTPA1 (surfactant protein A1)
- SLC49A3 (solute carrier family 49 member 3)
- TTC36 (tetratricopeptide repeat domain 36)
- AGTR1 (angiotensin II receptor type 1)
- FCN3 (ficolin 3)
- BMPR1B (bone morphogenetic protein receptor type 1B)
- EFCC1 (EF-hand and coiled-coil domain containing 1)
- EOLA1 (endothelium and lymphocyte associated ASCH domain 1)
- ACOT2 (acyl-CoA thioesterase 2)
- MCEMP1 (mast cell expressed membrane protein 1)
- TBC1D9 (TBC1 domain family member 9)
- PXMP4 (peroxisomal membrane protein 4)
- C5AR2 (complement C5a receptor 2)
- SLC19A2 (solute carrier family 19 member 2)
- SLC6A4 (solute carrier family 6 member 4)
- ZNF396 (zinc finger protein 396)
- AGER (advanced glycosylation end-product specific receptor)
- CD302 (CD302 molecule)
- GFRA1 (GDNF family receptor alpha 1)
- PNPLA4 (patatin like domain 4, phospholipase and triacylglycerol lipase)
- ASB13 (ankyrin repeat and SOCS box containing 13)
- CISH (cytokine inducible SH2 containing protein)
- CST9 (cystatin 9)
- SFTPA2 (surfactant protein A2)
- ACOT4 (acyl-CoA thioesterase 4)
- PPP2R5A (protein phosphatase 2 regulatory subunit B'alpha)
- KIAA0040 (KIAA0040)
- NEBL (nebulette)
- TMEM25 (transmembrane protein 25)
- ABCA3 (ATP binding cassette subfamily A member 3)
- OTP (orthopedia homeobox)
- THRSP (thyroid hormone responsive)
- FAM241A (family with sequence similarity 241 member A)
- AMFR (autocrine motility factor receptor)
- HEBP1 (heme binding protein 1)
- COX6C (cytochrome c oxidase subunit 6C)
- GATA3 (GATA binding protein 3)
- IL6ST (interleukin 6 cytokine family signal transducer)
- EMP2 (epithelial membrane protein 2)
- LAMP3 (lysosome associated membrane protein 3)
- EPB41L5 (erythrocyte membrane protein band 4.1 like 5)
- CYB5A (cytochrome b5 type A)
- NUDT12 (nudix hydrolase 12)
- C18orf32 (chromosome 18 open reading frame 32)
- HAGH (hydroxyacylglutathione hydrolase)
- PPM1J (protein phosphatase, Mg2+/Mn2+ dependent 1J)
- MRPS30 (mitochondrial ribosomal protein S30)
- ACOX2 (acyl-CoA oxidase 2)
- ZNF552 (zinc finger protein 552)
- CERS2 (ceramide synthase 2)
- SMIM14 (small integral membrane protein 14)
- PKIB (cAMP-dependent protein kinase inhibitor beta)
- TTC39A (tetratricopeptide repeat domain 39A)
- NCKAP5 (NCK associated protein 5)
- RMND1 (required for meiotic nuclear division 1 homolog)
- IRX5 (iroquois homeobox 5)
- SERPINA6 (serpin family A member 6)
- FSIP1 (fibrous sheath interacting protein 1)
- ACOT1 (acyl-CoA thioesterase 1)
- ACADSB (acyl-CoA dehydrogenase short/branched chain)
- PON3 (paraoxonase 3)
- INSYN2A (inhibitory synaptic factor 2A)
- PRLR (prolactin receptor)
- DCPH1 (damage control phosphatase 1)
- MLPH (melanophilin)
- TPRG1 (tumor protein p63 regulated 1)
- CIB3 (calcium and integrin binding family member 3)
- LMX1B (LIM homeobox transcription factor 1 beta)
- CACNA2D2 (calcium voltage-gated channel auxiliary subunit alpha2delta 2)
- AFF3 (ALF transcription elongation factor 3)
- DNAJC1 (DnaJ heat shock protein family (Hsp40) member C1)
- DEGS2 (delta 4-desaturase, sphingolipid 2)
- KDM4B (lysine demethylase 4B)
- MAGED2 (MAGE family member D2)
- TAPT1 (transmembrane anterior posterior transformation 1)
- TRPS1 (transcriptional repressor GATA binding 1)
- FYB2 (FYN binding protein 2)
- SFTPC (surfactant protein C)
- ESR1 (estrogen receptor 1)
- FAH (fumarylacetoacetate hydrolase)
- EMC3 (ER membrane protein complex subunit 3)
- EVL (Enah/Vasp-like)
- DNAJC12 (DnaJ heat shock protein family (Hsp40) member C12)
- SUSD3 (sushi domain containing 3)
- AGR3 (anterior gradient 3, protein disulphide isomerase family member)
- RTKN2 (rhotekin 2)
